FGF14-IT1
Homo sapiens, Enrichr library lncHUB lncRNA Co-Expression

Set type: genes whose expression correlates most with the named gene across public RNA-seq samples
Resource: https://amp.pharm.mssm.edu/lnchub/

Genes (100):
- ADAMTS9 (ADAM metallopeptidase with thrombospondin type 1 motif 9)
- ALMS1 (ALMS1 centrosome and basal body associated protein)
- ANKAR (ankyrin and armadillo repeat containing)
- ARL10 (ARF like GTPase 10)
- ASB18 (ankyrin repeat and SOCS box containing 18)
- ATM (ATM serine/threonine kinase)
- CCDC144A (coiled-coil domain containing 144A)
- CCDC144NL (CCDC144A N-terminal like (pseudogene))
- CCN4 (cellular communication network factor 4)
- CLDN20 (claudin 20)
- CNTN3 (contactin 3)
- CPLANE1 (ciliogenesis and planar polarity effector complex subunit 1)
- CYLC2 (cylicin 2)
- DCHS2 (dachsous cadherin-related 2)
- DENND5B (DENN domain containing 5B)
- DNAH11 (dynein axonemal heavy chain 11)
- DNAH7 (dynein axonemal heavy chain 7)
- DOCK4 (dedicator of cytokinesis 4)
- ELOA2 (elongin A2)
- ELOA3BP (elongin A3 family member B, pseudogene)
- ELOA3DP (elongin A3 family member D, pseudogene)
- ELOA3P (elongin A3, pseudogene)
- FAT3 (FAT atypical cadherin 3)
- FAT4 (FAT atypical cadherin 4)
- GOLGA6C (golgin A6 family member C)
- H2BC13 (H2B clustered histone 13)
- H2BC14 (H2B clustered histone 14)
- H2BC7 (H2B clustered histone 7)
- H4C5 (H4 clustered histone 5)
- IGSF10 (immunoglobulin superfamily member 10)
- IL17RD (interleukin 17 receptor D)
- IL5 (interleukin 5)
- KIAA0825 (KIAA0825)
- KIAA1328 (KIAA1328)
- MARCOL (MARCO like)
- MBD5 (methyl-CpG binding domain protein 5)
- MMP16 (matrix metallopeptidase 16)
- MPDZ (multiple PDZ domain crumbs cell polarity complex component)
- MTRNR2L8 (MT-RNR2 like 8 (pseudogene))
- MTX3 (metaxin 3)
- MYO9A (myosin IXA)
- MYOCOS (myocilin opposite strand)
- NFIB (nuclear factor I B)
- ODAD2 (outer dynein arm docking complex subunit 2)
- OR10D3 (olfactory receptor family 10 subfamily D member 3)
- OR2D2 (olfactory receptor family 2 subfamily D member 2)
- OR2T11 (olfactory receptor family 2 subfamily T member 11)
- OR2T2 (olfactory receptor family 2 subfamily T member 2)
- OR2T35 (olfactory receptor family 2 subfamily T member 35 (gene/pseudogene))
- OR4K2 (olfactory receptor family 4 subfamily K member 2)
- OR5W2 (olfactory receptor family 5 subfamily W member 2)
- OR6A2 (olfactory receptor family 6 subfamily A member 2)
- OR8B4 (olfactory receptor family 8 subfamily B member 4)
- OR8B8 (olfactory receptor family 8 subfamily B member 8)
- OR8D2 (olfactory receptor family 8 subfamily D member 2)
- OR9Q1 (olfactory receptor family 9 subfamily Q member 1)
- PIAS2 (protein inhibitor of activated STAT 2)
- POU5F2 (POU domain class 5, transcription factor 2)
- PREX2 (phosphatidylinositol-3,4,5-trisphosphate dependent Rac exchange factor 2)
- PROP1 (PROP paired-like homeobox 1)
- PRSS37 (serine protease 37)
- SACS (sacsin molecular chaperone)
- SHPRH (SNF2 histone linker PHD RING helicase)
- SLC35G3 (solute carrier family 35 member G3)
- SLC35G4 (solute carrier family 35 member G4)
- SNTG1 (syntrophin gamma 1)
- ST7 (suppression of tumorigenicity 7)
- TAAR5 (trace amine associated receptor 5)
- TAS2R13 (taste 2 receptor member 13)
- TAS2R19 (taste 2 receptor member 19)
- TAS2R20 (taste 2 receptor member 20)
- TAS2R3 (taste 2 receptor member 3)
- TAS2R30 (taste 2 receptor member 30)
- TAS2R31 (taste 2 receptor member 31)
- TAS2R4 (taste 2 receptor member 4)
- TAS2R43 (taste 2 receptor member 43)
- TAS2R46 (taste 2 receptor member 46)
- TAS2R50 (taste 2 receptor member 50)
- TCF4 (transcription factor 4)
- TEX47 (testis expressed 47)
- TMEM225 (transmembrane protein 225)
- TSHZ2 (teashirt zinc finger homeobox 2)
- TTBK2 (tau tubulin kinase 2)
- TTC28 (tetratricopeptide repeat domain 28)
- USP17L7 (ubiquitin specific peptidase 17 like family member 7)
- USP22 (ubiquitin specific peptidase 22)
- WDFY3 (WD repeat and FYVE domain containing 3)
- WDPCP (WD repeat containing planar cell polarity effector)
- WDR73 (WD repeat domain 73)
- YAF2 (YY1 associated factor 2)
- ZBTB20 (zinc finger and BTB domain containing 20)
- ZFHX4 (zinc finger homeobox 4)
- ZNF248 (zinc finger protein 248)
- ZNF286A (zinc finger protein 286A)
- ZNF407 (zinc finger protein 407)
- ZNF460 (zinc finger protein 460)
- ZNF462 (zinc finger protein 462)
- ZNF483 (zinc finger protein 483)
- ZNF611 (zinc finger protein 611)
- ZSCAN23 (zinc finger and SCAN domain containing 23)
